microRNA set: NONHSAG048473
Species: Homo sapiens
Database: miEAA, NPInter mature

microRNAs (1):
hsa-miR-493-5p
